Set: ZNF639
Species: Homo sapiens
Database: Harmonizome dataset Pathway Commons Protein-Protein Interactions
Description: zinc finger protein 639. This gene encodes a member of the Kruppel-like zinc finger family of proteins. Amplification and overexpression of this gene have been observed in esophageal squamous cell carcinoma. The encoded protein has been shown to bind DNA in a sequence-specific manner and may regulate HIV-1 gene expression. Alternative splicing results in multiple transcript variants. [provided by RefSeq, Dec 2014] (NCBI Entrez Gene Database, 51193)
Link: http://www.ncbi.nlm.nih.gov/gene/51193
Set type: interacting protein
Association: protein-protein associations from low-throughput or high-throughput protein-protein interaction data
Measurement: association by data aggregation

Genes (60):
AHCYL1, AHCYL2, AP3M1, APTX, ARHGEF10, BCR, BOP1, C11orf58, CREBBP, CRTAP, CSNK2A1, CSNK2A2, CSNK2B, CTNND1, CUL4B, DKC1, DMWD, EIF3A, EIF3H, GPN1, GPN3, IWS1, KDM4A, MYCBP2, NAF1,
NELFE, NHP2, NOP10, NRF1, P3H1, PABIR2, PHLPP1, PHLPP2, POLR2G, POLR2I, PPIB, PPP1R9A, PPP1R9B, PSME3, RAD51AP1, SET, SHQ1, STK11, SUMO3, SUPT6H, TARBP1, TCOF1, TP53, TRMT11, UBC,
UBR5, USP1, USP12, WDR20, WDR48, WDR70, WRN, YLPM1, ZBTB2, ZBTB33
